Organism: Candidozyma auris
Source: Gene Ontology annotations
Aspect: molecular function
Evidence codes: IEA electronic annotation

Genes annotated directly (1):
- B9J08_002798: enables, IEA

GO term: stearoyl-CoA 9-desaturase activity
Catalysis of the reaction: 2 Fe(II)-[cytochrome b5] + 2 H+ + O2 + octadecanoyl-CoA = (9Z)-octadecenoyl-CoA + 2 Fe(III)-[cytochrome b5] + 2 H2O.
Identifier: GO:0004768
Parent terms: is a acyl-CoA desaturase activity
